Organism: Sus scrofa
Source: Gene Ontology annotations
Aspect: biological process
Evidence codes: IEA electronic annotation

Genes annotated directly: involved in, IEA (6):
- CTNNB1 (catenin beta 1)
- DAXX (death domain associated protein)
- MTBP (MDM2 binding protein)
- PINK1 (PTEN induced kinase 1)
- TGFBR1 (transforming growth factor beta receptor 1)
- UBQLN1 (ubiquilin 1)

Further genes annotated to more specific terms (83):
- OGT (O-linked N-acetylglucosamine (GlcNAc) transferase)
- U2AF2 (U2 small nuclear RNA auxiliary factor 2)
- MTA1 (metastasis associated 1)
- KCTD10 (potassium channel tetramerization domain containing 10)
- ISG15 (ISG15 ubiquitin like modifier)
- FOXF2 (forkhead box F2)
- AXIN1 (axin 1)
- WNK1 (WNK lysine deficient protein kinase 1)
- NDFIP2 (Nedd4 family interacting protein 2)
- PRICKLE1 (prickle planar cell polarity protein 1)
- SPHK1 (sphingosine kinase 1)
- A0A287BH83
- UFL1 (UFM1 specific ligase 1)
- PRKCE (protein kinase C epsilon)
- WFS1 (wolframin ER transmembrane glycoprotein)
- LOC100622590 (putative inhibitor of apoptosis)
- NDFIP1 (Nedd4 family interacting protein 1)
- GTPBP4 (GTP binding protein 4)
- CDC20 (cell division cycle 20)
- FBXO33 (F-box protein 33)
- N4BP1 (NEDD4 binding protein 1)
- PSMD10 (proteasome 26S subunit, non-ATPase 10)
- TSPYL5 (TSPY like 5)
- LOC100519023 (small vasohibin-binding protein)
- HDAC3 (histone deacetylase 3)
- SQSTM1 (sequestosome 1)
- FANCI (FA complementation group I)
- DDX3X (DEAD-box helicase 3 X-linked)
- SH3RF2 (SH3 domain containing ring finger 2)
- BAG2 (BAG cochaperone 2)
- UBE3A (ubiquitin protein ligase E3A)
- CDK1 (cyclin dependent kinase 1)
- PLAA (phospholipase A2 activating protein)
- TBC1D7 (TBC1 domain family member 7)
- SVBP (small vasohibin binding protein)
- FANCM (FA complementation group M)
- TRIM44 (tripartite motif containing 44)
- BEX3 (brain expressed X-linked 3)
- FBXO4 (F-box protein 4)
- COMMD1 (copper metabolism domain containing 1)
- BIRC2 (baculoviral IAP repeat containing 2)
- PPIA (peptidylprolyl isomerase A)
- MARCHF7 (membrane associated ring-CH-type finger 7)
- NXN (nucleoredoxin)
- RBX1 (ring-box 1)
- UBE2V2 (ubiquitin conjugating enzyme E2 V2)
- CRY1 (cryptochrome circadian regulator 1)
- FBXW7 (F-box and WD repeat domain containing 7)
- IVNS1ABP (influenza virus NS1A binding protein)
- DNAJA1 (DnaJ heat shock protein family (Hsp40) member A1)
- SPRTN (SprT-like N-terminal domain)
- GSK3A (glycogen synthase kinase 3 alpha)
- STUB1 (STIP1 homology and U-box containing protein 1)
- CAMLG (calcium modulating ligand)
- SPOPL (speckle type BTB/POZ protein like)
- CEP78 (centrosomal protein 78)
- CUL3 (cullin 3)
- VPS28 (VPS28 subunit of ESCRT-I)
- LAPTM5 (lysosomal protein transmembrane 5)
- PAXIP1 (PAX interacting protein 1)
- PRMT3 (protein arginine methyltransferase 3)
- PHF23 (PHD finger protein 23)
- KLHL40 (kelch like family member 40)
- PRKCG (protein kinase C gamma)
- GNL3L (G protein nucleolar 3 like)
- INAVA (innate immunity activator)
- MINAR1 (membrane integral NOTCH2 associated receptor 1)
- RIPK2 (receptor interacting serine/threonine kinase 2)
- GPS2 (G protein pathway suppressor 2)
- XIAP (X-linked inhibitor of apoptosis)
- TNFAIP3 (TNF alpha induced protein 3)
- UBXN1 (UBX domain protein 1)
- LRRK2 (leucine rich repeat kinase 2)
- ADGRB1 (adhesion G protein-coupled receptor B1)
- USP4 (ubiquitin specific peptidase 4)
- SPRY2 (sprouty RTK signaling antagonist 2)
- TSPO (translocator protein)
- SPSB4 (splA/ryanodine receptor domain and SOCS box containing 4)
- STK33 (serine/threonine kinase 33)
- PTPN22 (protein tyrosine phosphatase non-receptor type 22)
- AMER1 (APC membrane recruitment protein 1)
- HSPA5 (heat shock protein family A (Hsp70) member 5)
- CEP63 (centrosomal protein 63)

GO term: regulation of protein ubiquitination
Any process that modulates the frequency, rate or extent of the addition of ubiquitin groups to a protein.
Identifier: GO:0031396
Parent terms: is a regulation of protein modification by small protein conjugation or removal
Regulates: regulates protein ubiquitination
Child terms with annotated genes: negative regulation of protein ubiquitination (41); positive regulation of protein ubiquitination (44); regulation of protein autoubiquitination (4); regulation of protein monoubiquitination (2); regulation of protein polyubiquitination (17)
